Organism: Homo sapiens
Source: miEAA, GO Annotations indirect mature

microRNAs (192):
hsa-let-7b-5p, hsa-let-7c-5p, hsa-let-7f-5p, hsa-miR-10a-3p, hsa-miR-1208, hsa-miR-1228-3p, hsa-miR-1229-3p, hsa-miR-1247-5p, hsa-miR-1251-5p, hsa-miR-1273h-5p, hsa-miR-1276, hsa-miR-129-5p, hsa-miR-1291, hsa-miR-1305, hsa-miR-130a-3p, hsa-miR-130a-5p, hsa-miR-130b-3p, hsa-miR-1323, hsa-miR-133a-3p, hsa-miR-135a-3p, hsa-miR-138-1-3p, hsa-miR-143-3p, hsa-miR-148a-3p, hsa-miR-148b-3p, hsa-miR-150-5p,
hsa-miR-152-3p, hsa-miR-153-5p, hsa-miR-155-5p, hsa-miR-16-2-3p, hsa-miR-1827, hsa-miR-186-3p, hsa-miR-187-5p, hsa-miR-191-5p, hsa-miR-1910-3p, hsa-miR-193b-3p, hsa-miR-195-3p, hsa-miR-19b-3p, hsa-miR-211-3p, hsa-miR-212-5p, hsa-miR-216b-5p, hsa-miR-218-5p, hsa-miR-219a-2-3p, hsa-miR-221-3p, hsa-miR-222-3p, hsa-miR-23a-3p, hsa-miR-23b-3p, hsa-miR-23c, hsa-miR-24-3p, hsa-miR-2467-3p, hsa-miR-25-3p,
hsa-miR-27a-3p, hsa-miR-27b-3p, hsa-miR-301a-3p, hsa-miR-301b-3p, hsa-miR-30a-3p, hsa-miR-30b-3p, hsa-miR-30c-1-3p, hsa-miR-30c-2-3p, hsa-miR-30d-3p, hsa-miR-30e-3p, hsa-miR-3120-3p, hsa-miR-3120-5p, hsa-miR-3122, hsa-miR-3126-5p, hsa-miR-3127-5p, hsa-miR-3129-3p, hsa-miR-3130-3p, hsa-miR-3143, hsa-miR-3146, hsa-miR-3150b-3p, hsa-miR-3160-3p, hsa-miR-32-5p, hsa-miR-328-3p, hsa-miR-335-3p, hsa-miR-342-3p,
hsa-miR-34a-3p, hsa-miR-3529-3p, hsa-miR-3612, hsa-miR-363-3p, hsa-miR-3658, hsa-miR-3664-5p, hsa-miR-3666, hsa-miR-367-3p, hsa-miR-3675-3p, hsa-miR-3689a-3p, hsa-miR-3689b-3p, hsa-miR-3689c, hsa-miR-377-5p, hsa-miR-3913-5p, hsa-miR-3942-5p, hsa-miR-423-5p, hsa-miR-4252, hsa-miR-4257, hsa-miR-4270, hsa-miR-4284, hsa-miR-4295, hsa-miR-4311, hsa-miR-4325, hsa-miR-4328, hsa-miR-4436b-3p,
hsa-miR-4441, hsa-miR-4482-3p, hsa-miR-4487, hsa-miR-4497, hsa-miR-450a-1-3p, hsa-miR-4510, hsa-miR-4522, hsa-miR-4524a-3p, hsa-miR-454-3p, hsa-miR-455-3p, hsa-miR-4632-5p, hsa-miR-4635, hsa-miR-4695-5p, hsa-miR-4703-5p, hsa-miR-4704-3p, hsa-miR-4708-5p, hsa-miR-4719, hsa-miR-4720-3p, hsa-miR-4770, hsa-miR-4775, hsa-miR-4784, hsa-miR-4804-3p, hsa-miR-488-5p, hsa-miR-5094, hsa-miR-513a-5p,
hsa-miR-513b-5p, hsa-miR-517-5p, hsa-miR-539-5p, hsa-miR-543, hsa-miR-545-5p, hsa-miR-548o-3p, hsa-miR-548v, hsa-miR-551b-5p, hsa-miR-552-5p, hsa-miR-558, hsa-miR-5580-3p, hsa-miR-5583-5p, hsa-miR-5586-3p, hsa-miR-5586-5p, hsa-miR-5692a, hsa-miR-570-3p, hsa-miR-580-5p, hsa-miR-583, hsa-miR-590-3p, hsa-miR-593-5p, hsa-miR-6086, hsa-miR-6088, hsa-miR-6127, hsa-miR-6129, hsa-miR-6130,
hsa-miR-6133, hsa-miR-615-3p, hsa-miR-633, hsa-miR-642b-5p, hsa-miR-6499-3p, hsa-miR-650, hsa-miR-6504-3p, hsa-miR-6507-5p, hsa-miR-6510-3p, hsa-miR-6511a-5p, hsa-miR-6513-5p, hsa-miR-6516-5p, hsa-miR-652-3p, hsa-miR-656-3p, hsa-miR-665, hsa-miR-6735-5p, hsa-miR-6754-5p, hsa-miR-6760-5p, hsa-miR-6775-3p, hsa-miR-6779-5p, hsa-miR-6780a-5p, hsa-miR-6788-5p, hsa-miR-6789-3p, hsa-miR-6807-5p, hsa-miR-6834-5p,
hsa-miR-6840-3p, hsa-miR-6851-3p, hsa-miR-6875-5p, hsa-miR-6878-5p, hsa-miR-6879-5p, hsa-miR-6888-3p, hsa-miR-7159-3p, hsa-miR-759, hsa-miR-7703, hsa-miR-7843-5p, hsa-miR-7845-5p, hsa-miR-877-3p, hsa-miR-887-5p, hsa-miR-92a-3p, hsa-miR-92b-3p, hsa-miR-95-3p, hsa-miR-95-5p

microRNA set: regulation of endoplasmic reticulum tubular network organization (GO:1903371)
